# ornithine translocase deficiency

Organism: Danio rerio
Source: Alliance of Genome Resources disease annotations
Evidence codes: IEA electronic annotation

An amino acid metabolic disorder that has material basis in deficiency of ornithine translocase resulting in the accumulation of ammonia in the blood.

Associated genes (2):
- slc25a15a (solute carrier family 25 member 15a): implicated via orthology, IEA based on CG1628 (Dme), ORT1 (Sce), SLC25A15 (Hsa)
- slc25a15b (solute carrier family 25 member 15b): implicated via orthology, IEA based on SLC25A15 (Hsa)

Identifier: DOID:0050720
Synonyms: HHH; HHHS; HHH syndrome; hyperornithinemia-hyperammonemia-homocitrullinemia syndrome; hyperornithinemia-hyperammonemia-homocitrullinuria; hyperornithinemia-hyperammonemia-homocitrullinuria (HHH) syndrome
Parent terms: is a syndrome; is a Hyperammonemia; is a urea cycle disorder
